Disease: congenital insensitivity to pain syndrome, Marsili type
Species: Homo sapiens
Database: GenCC gene-disease validity submissions
Identifier: MONDO:0958106

Genes (1):
- ZFHX2 (zinc finger homeobox 2): supportive (autosomal dominant, Orphanet) PMID:29253101
